# colloid carcinoma of the pancreas

Organism: Homo sapiens
Source: Harmonizome dataset DISEASES Text-mining Gene-Disease Association Evidence Scores
Set type: disease
Association: gene-disease associations from automated text-mining of biomedical literature
Measurement: association by text-mining

Genes (14):
- PSCA (prostate stem cell antigen)
- SFN (stratifin)
- FSCN3 (fascin actin-bundling protein 3)
- FSCN2 (fascin actin-bundling protein 2, retinal)
- MUC1 (mucin 1, cell surface associated)
- FSCN1 (fascin actin-bundling protein 1)
- MSLN (mesothelin)
- MUC2 (mucin 2, oligomeric mucus/gel-forming)
- GGT2P (gamma-glutamyltransferase 2, pseudogene)
- NRAS (NRAS proto-oncogene, GTPase)
- KRAS (KRas proto-oncogene, GTPase)
- HRAS (HRas proto-oncogene, GTPase)
- GGT1 (gamma-glutamyltransferase 1)
- BRCA2 (BRCA2 DNA repair associated)
